Organism: Homo sapiens
Source: Orphanet rare diseases and associated genes

Associated genes (1):
- PLCG2 (phospholipase C gamma 2): disease-causing germline mutation(s) (gain of function), PMID:22236196 PMID:23000145

Disease: PLCG2-associated antibody deficiency and immune dysregulation
A rare, hereditary, immune deficiency with skin involvement characterized by early-onset cold urticaria after generalized exposure to cold air or evaporative cooling and not after contact with cold objects. Additional immunologic abnormalities are often present - antibody deficiency, recurrent infections, autoimmune disease and symptomatic allergic disease.
Identifier: ORPHA:300359
Parent terms: is a Autoinflammatory syndrome with immune deficiency; is a Mixed autoinflammatory and autoimmune syndrome; is a Immune deficiency with skin involvement; is a Systemic autoimmune disease; is a Rare pediatric systemic disease
